# regulation of immune system process

Organism: Homo sapiens
Source: miEAA, miRPathDB GO Biological process mature

microRNAs (63):
- hsa-miR-200b-3p
- hsa-miR-148a-3p
- hsa-miR-451a
- hsa-miR-126-3p
- hsa-miR-205-5p
- hsa-miR-34b-5p
- hsa-miR-27a-5p
- hsa-miR-378a-3p
- hsa-miR-34a-5p
- hsa-miR-15a-5p
- hsa-miR-9-5p
- hsa-miR-20b-5p
- hsa-miR-144-3p
- hsa-miR-101-3p
- hsa-miR-214-3p
- hsa-miR-17-5p
- hsa-miR-145-5p
- hsa-miR-96-5p
- hsa-miR-206
- hsa-miR-497-5p
- hsa-miR-200c-3p
- hsa-miR-15b-5p
- hsa-miR-155-5p
- hsa-miR-224-5p
- hsa-miR-200a-3p
- hsa-miR-23b-3p
- hsa-miR-135a-5p
- hsa-miR-20a-5p
- hsa-miR-22-3p
- hsa-miR-218-5p
- hsa-miR-199a-5p
- hsa-miR-130a-3p
- hsa-miR-146a-5p
- hsa-miR-152-3p
- hsa-miR-4254
- hsa-miR-543
- hsa-miR-429
- hsa-miR-195-5p
- hsa-miR-106a-5p
- hsa-miR-495-3p
- hsa-miR-132-3p
- hsa-miR-138-5p
- hsa-miR-320c
- hsa-miR-221-3p
- hsa-miR-106b-5p
- hsa-miR-3191-5p
- hsa-miR-424-5p
- hsa-miR-29a-3p
- hsa-miR-182-5p
- hsa-miR-23a-3p
- hsa-miR-29b-3p
- hsa-miR-21-5p
- hsa-miR-125a-5p
- hsa-miR-505-3p
- hsa-miR-33b-5p
- hsa-miR-223-3p
- hsa-miR-125b-5p
- hsa-miR-582-5p
- hsa-miR-630
- hsa-miR-142-3p
- hsa-miR-203a-3p
- hsa-miR-27a-3p
- hsa-miR-93-5p
